Organism: Homo sapiens
Source: Harmonizome dataset GeneRIF Biological Term Annotations
Set type: biological term
Association: gene-biological term associations from literature-supported statements describing functions of genes
Measurement: association by literature curation

Genes (65):
- MMP28 (matrix metallopeptidase 28)
- KITLG (KIT ligand)
- TLR9 (toll like receptor 9)
- PAX8 (paired box 8)
- HIP1 (huntingtin interacting protein 1)
- POU5F1 (POU class 5 homeobox 1)
- TP53 (tumor protein p53)
- FCER2 (Fc epsilon receptor II)
- ASCL1 (achaete-scute family bHLH transcription factor 1)
- IKBKG (inhibitor of nuclear factor kappa B kinase regulatory subunit gamma)
- MST1 (macrophage stimulating 1)
- FBXW7 (F-box and WD repeat domain containing 7)
- BRD4 (bromodomain containing 4)
- PDGFRA (platelet derived growth factor receptor alpha)
- TMC6 (transmembrane channel like 6)
- VPS39 (VPS39 subunit of HOPS complex)
- BIRC5 (baculoviral IAP repeat containing 5)
- MTOR (mechanistic target of rapamycin kinase)
- STMN1 (stathmin 1)
- IFNA2 (interferon alpha 2)
- NKX2-1 (NK2 homeobox 1)
- PTGS2 (prostaglandin-endoperoxide synthase 2)
- MMP10 (matrix metallopeptidase 10)
- GPC3 (glypican 3)
- NCAM1 (neural cell adhesion molecule 1)
- NOTCH1 (notch receptor 1)
- CD99 (CD99 molecule (Xg blood group))
- KIT (KIT proto-oncogene, receptor tyrosine kinase)
- MST1R (macrophage stimulating 1 receptor)
- TTF1 (transcription termination factor 1)
- ALK (ALK receptor tyrosine kinase)
- TMC8 (transmembrane channel like 8)
- MYCL (MYCL proto-oncogene, bHLH transcription factor)
- POU4F3 (POU class 4 homeobox 3)
- SH3GLB1 (SH3 domain containing GRB2 like, endophilin B1)
- EGFR (epidermal growth factor receptor)
- RASSF1 (Ras association domain family member 1)
- DNTT (DNA nucleotidylexotransferase)
- PIK3CA (phosphatidylinositol-4,5-bisphosphate 3-kinase catalytic subunit alpha)
- KRT7 (keratin 7)
- IGF1R (insulin like growth factor 1 receptor)
- PAX5 (paired box 5)
- ITGB5 (integrin subunit beta 5)
- ATOH1 (atonal bHLH transcription factor 1)
- TP63 (tumor protein p63)
- MMP21 (matrix metallopeptidase 21)
- CD163 (CD163 molecule)
- CDH1 (cadherin 1)
- SKP2 (S-phase kinase associated protein 2)
- CTNNB1 (catenin beta 1)
- RB1 (RB transcriptional corepressor 1)
- DEK (DEK proto-oncogene)
- SDHD (succinate dehydrogenase complex subunit D)
- BAX (BCL2 associated X, apoptosis regulator)
- BRAF (B-Raf proto-oncogene, serine/threonine kinase)
- ELAVL1 (ELAV like RNA binding protein 1)
- EIF4EBP1 (eukaryotic translation initiation factor 4E binding protein 1)
- GAP43 (growth associated protein 43)
- SOX2 (SRY-box transcription factor 2)
- SELE (selectin E)
- MMP26 (matrix metallopeptidase 26)
- BCL2 (BCL2 apoptosis regulator)
- PPP4C (protein phosphatase 4 catalytic subunit)
- AKT1 (AKT serine/threonine kinase 1)
- KRT20 (keratin 20)

Gene list: merkel
